# DYRK1B

Organism: Homo sapiens
Source: Harmonizome dataset Pathway Commons Protein-Protein Interactions
Set type: interacting protein
Association: protein-protein associations from low-throughput or high-throughput protein-protein interaction data
Measurement: association by data aggregation

dual-specificity tyrosine-(Y)-phosphorylation regulated kinase 1B. This gene encodes a member of a family of nuclear-localized protein kinases. The encoded protein participates in the regulation of the cell cycle. Expression of this gene may be altered in tumor cells, and mutations in this gene were found to cause abdominal obesity-metabolic syndrome 3. Alternative splicing results in multiple transcript variants. [provided by RefSeq, Jun 2014] (NCBI Entrez Gene Database, 9149)

Genes (136):
ABCD3 ABLIM3 ADD3 AHNAK AKAP11 ALG3 ARHGEF6 ARHGEF7 ATAD3B BCLAF1 BMAL1 BUD13 CAMK2G CCNA2 CCND1 CDKN1A CDKN2A CILK1 CREBBP CTBP2 CTNNA1 CTNNB1 CTNND1 CTTN DCAF7
DDB1 DDX21 DDX3X DDX51 DKC1 DTX3L DYNLL1 ENAH EP300 EP400 EXOSC9 FAM117A FAM117B FAM53C FIP1L1 FOXK1 GFPT1 GLCCI1 GTF3C2 H3-3A HACD3 HDAC5 HIPK2 HNF1A HNF4A
HSP90AA1 HSP90AB1 ILF3 IQSEC1 JCAD JUP KAT8 KIAA0232 KPNB1 LAD1 LARP7 LIMA1 LMNA LMNB1 LMNB2 LSR LYN LZTS2 MAP2K3 MAP3K1 MAPK1 MAPK14 MARVELD2 MATR3 MBP
MCM2 MCM4 MCM6 MCM7 MIOS MSL3 MYO1C NOP2 NOP56 NRF1 NUP88 PAK1 PCBD1 PCBD2 PKM PKP2 PKP3 PLEC PPAN PPP1R12A PPP1R3F PRKACA PRKAR1A PRKCD PRPF3
PTGES3 RANBP9 RB1 RBL1 RBL2 RBM14 RBM39 RGS7 RNF169 RSRC2 SDAD1 SF3B1 SIPA1L1 SIPA1L2 SIPA1L3 SKI SNTB2 SNW1 ST6GAL2 STT3B STUB1 TCEAL1 TECR THRAP3 TROAP
TTC7A UBC USP11 USP39 UTP18 WDR43 WDR6 XRN2 ZC3H18 ZNF185 ZNF516

Link: http://www.ncbi.nlm.nih.gov/gene/9149
